Organism: Mus musculus
Source: miEAA, miRWalk Pathways mature

microRNAs (3):
mmu-miR-149-5p, mmu-miR-181a-5p, mmu-miR-223-3p

microRNA set: mmu00760 Nicotinate and nicotinamide metabolism
